# negative regulation of HRI-mediated signaling

Organism: Homo sapiens
Source: Gene Ontology annotations
Aspect: biological process
Evidence codes: IDA direct assay

Any process that stops, prevents, or reduces the frequency, rate or extent of HRI-mediated signaling.

Genes annotated directly (2):
- KCMF1 (potassium channel modulatory factor 1): involved in, IDA PMID:38297121
- UBR4 (ubiquitin protein ligase E3 component n-recognin 4): involved in, IDA PMID:38297121

Identifier: GO:0141191
Parent terms: is a biological regulation
